Term: ICD10:K1
Species: Homo sapiens
Database: DISEASES (Jensen lab), knowledge channel; confidence from 1 to 5

Genes annotated directly (1):
- SH3BP2 (SH3 domain binding protein 2): confidence 5, MedlinePlus
